Set: metallo-sulfur cluster assembly
Species: Homo sapiens
Database: Harmonizome dataset GO Biological Process Annotations 2025
Description: The incorporation of a metal and exogenous sulfur into a metallo-sulfur cluster. (Gene Ontology, GO_0031163)
Link: http://amigo.geneontology.org/amigo/term/GO:0031163
Set type: biological process
Association: gene-biological process associations from curated gene annotations
Measurement: association by literature curation

Genes (24):
HSPA9, BOLA3, NUBPL, CIAPIN1, NDOR1, NFU1, NFS1, GLRX5, CIAO3, ABCB7, CIAO1, NDUFAB1, GLRX3, FXN, BOLA2B, NUBP2, HSCB, ISCA2, IBA57, ISCU, FDX2, BOLA1, ISCA1, LYRM4
